# NONHSAG000125

Organism: Homo sapiens
Source: miEAA, NPInter mature

microRNAs (13):
hsa-miR-140-3p, hsa-miR-152-3p, hsa-miR-187-3p, hsa-miR-214-5p, hsa-miR-221-3p, hsa-miR-329-3p, hsa-miR-339-5p, hsa-miR-362-5p, hsa-miR-370-3p, hsa-miR-377-3p, hsa-miR-455-3p, hsa-miR-485-3p, hsa-miR-6884-5p
